# protein repair

Organism: Drosophila melanogaster
Source: Gene Ontology annotations
Aspect: biological process
Evidence codes: IEA electronic annotation; ISS sequence or structural similarity

The process of restoring a protein to its original state after damage by such things as oxidation or spontaneous decomposition of residues.

Genes annotated directly (1):
- SelR (Selenoprotein R): involved in, IEA; ISS

Identifier: GO:0030091
Parent terms: is a protein metabolic process
